Organism: Dictyostelium discoideum
Source: Gene Ontology annotations
Aspect: molecular function
Evidence codes: IBA biological aspect of ancestor; IEA electronic annotation; ISS sequence or structural similarity

Genes annotated directly (4):
- DDB_G0289057 (hypothetical protein): enables, IBA
- DDB_G0289061: enables, IBA
- ksrA-1: enables, IEA; ISS; IBA
- ksrA-2: enables, IEA; ISS; IBA

GO term: 3-dehydrosphinganine reductase activity
Catalysis of the reaction: NADP+ + sphinganine = 3-dehydrosphinganine + H+ + NADPH.
Identifier: GO:0047560
Parent terms: is a oxidoreductase activity, acting on the CH-OH group of donors, NAD or NADP as acceptor
